# ROS TALE Del-1 iModulon

Organism: Escherichia coli K-12 MG1655
Source: iModulonDB, dataset precise1k
Method: independent component analysis of an RNA expression compendium
Expression variance explained: 0.43%

Member genes:
- yhhH (b3483): PF15631 family protein YhhH [Function unknown]
- yhhJ (b3485): ABC transporter family protein YhhJ [Defense mechanisms]
- rbbA (b3486): ribosome-associated ATPase [Defense mechanisms]
- yhiI (b3487): putative membrane fusion protein YhiI [Cell wall/membrane/envelope biogenesis]
- yhiN (b3492): putative oxidoreductase YhiN [Function unknown]
- pitA (b3493): metal phosphate:H(+) symporter PitA [Inorganic ion transport and metabolism]
- uspB (b3494): putative universal stress (ethanol tolerance) protein B [Function unknown]
- uspA (b3495): universal stress global stress response regulator [Signal transduction mechanisms]
- dtpB (b3496): dipeptide/tripeptide:H(+) symporter DtpB [Intracellular trafficking, secretion, and vesicular transport]
- rsmJ (b3497): 16S rRNA m(2)G1516 methyltransferase [Translation, ribosomal structure and biogenesis]
- prlC (b3498): oligopeptidase A [Amino acid transport and metabolism]
- rlmJ (b3499): 23S rRNA m(6)A2030 methyltransferase [Translation, ribosomal structure and biogenesis]
- gor (b3500): glutathione reductase (NADPH) [Energy production and conversion]
- arsC (b3503): arsenate reductase [Inorganic ion transport and metabolism]

Function: Unknown
Category: Uncharacterized
